Compound: PD181984
Species: Homo sapiens
Database: Probes & Drugs

Targets (6):
- ADRA1A (adrenoceptor alpha 1A): biochemical pActivity 6.33
- ADRA1B (adrenoceptor alpha 1B): biochemical pActivity 6.33
- ADRA1D (adrenoceptor alpha 1D): biochemical pActivity 6.33
- GRIN1 (glutamate ionotropic receptor NMDA type subunit 1): cellular pActivity 7.6
- GRIN2B (glutamate ionotropic receptor NMDA type subunit 2B): cellular pActivity 7.6
- GRIN3A (glutamate ionotropic receptor NMDA type subunit 3A): cellular pActivity 7.6
